microRNA set: Slc30a4
Species: Mus musculus
Database: miEAA, miRTarBase mature

microRNAs (4):
mmu-miR-30e-5p, mmu-miR-5101, mmu-miR-149-5p, mmu-miR-136-5p
